GO term: positive regulation of forebrain neuron differentiation
Species: Macaca mulatta
Database: Gene Ontology annotations
Description: Any process that activates or increases the frequency, rate or extent of forebrain neuron differentiation.
Identifier: GO:2000979
Parent terms: is a positive regulation of neuron differentiation; is a regulation of forebrain neuron differentiation
Regulates: positively regulates forebrain neuron differentiation
Aspect: biological process
Evidence codes: IEA electronic annotation

Genes annotated directly (1):
- PROX1 (prospero homeobox 1): involved in, IEA
